Organism: Homo sapiens
Source: Human Protein Atlas

Genes (177):
KCNH6 NEXMIF CA10 CLRN1 LHFPL5 RTN4RL2 KCTD17 ANKRD24 L3MBTL4 CADM2 DGKG DAAM1 GABRG1 HSPA6 KRT33A SKOR2 MYO7A LRGUK BARHL1 TMPRSS6 ARMS2 LRTM2 PJVK CNGA2 IMPG1
SAXO2 KIAA2012 FAM184B CDH23 CLEC18B KCNV1 SLITRK1 CIB2 LRRC73 KCNA10 TTLL9 KCND2 ODAD2 SMIM18 ACE CFAP206 INSRR GPR26 NT5DC3 CLUL1 MINDY4B TIPE1 SMIM10L2B CCDC74A ANO5
TRIM62 FAM217A FAM240B IRX2 TRBV6-1 KLHL8 DRGX DUSP15 SLC25A27 STUM ADAD1 MREG PRSS58 LDB3 PCP4 ECRG4 ATOH1 NNAT TRBV7-1 TAAR8 PXMP2 HCN1 TDRD6 PPM1E STRC
RASD2 FOXO6 CIMIP2C EDA MYO3B FAM184A TRBV5-1 UGT8 RAVER2 PLIN5 RGPD1 ZNF385A CLEC18C TCERG1L NHLH1 COL9A2 SHE TUBB8 CCER2 AKAIN1 ZNF593OS EYA1 GKAP1 UNCX INSC
C1orf232 DCLK3 TMEM74 MNS1 CEP126 CLEC18A OCM POU4F3 TRIM43B ETDA USH2A CDCP2 OTUD7A PDZD7 TMEM266 GNRHR ASAH2 RBM24 GSTT2 GRXCR2 EPHA10 RXYLT1 LRRC53 KIF19 PRELID2
LYSMD4 MYO15A ABCA5 ANKFN1 TAAR6 RXFP3 CDH7 FAM237A NMBR PDPR FRMD1 MIMS2 MYO6 PABPC5 VWA5B1 B3GAT2 ADAM11 TOMT DHRS7C PCDHB1 CFAP61 TJAP1 CNGA3 GPR156 KCNS2
PLAAT1 GSG1L2 FRMD3 ESPNL NIM1K ERICH3 MPPED2 NWD2 PKIB GRIN2A DACH2 HTR5A THSD7B ACTL7B SCHIP1 EP400 SLC8A2 CBLN4 TTC34 CCDC195 DDX51 AKNAD1 HS3ST5 GRXCR1 RNF182
TRIM44 SYNDIG1L

Gene class: Cell line expression cluster 11: Neuronal - Sensory perception
